Organism: Homo sapiens
Source: Harmonizome dataset HMDB Metabolites of Enzymes
Set type: metabolite
Association: protein-metabolite associations by manual literature curation
Measurement: association by literature curation

Genes (8):
- ENPP6 (ectonucleotide pyrophosphatase/phosphodiesterase 6)
- ACP6 (acid phosphatase 6, lysophosphatidic)
- MOGAT2 (monoacylglycerol O-acyltransferase 2)
- MOGAT3 (monoacylglycerol O-acyltransferase 3)
- LIPE (lipase E, hormone sensitive type)
- MGLL (monoglyceride lipase)
- AGK (acylglycerol kinase)
- MOGAT1 (monoacylglycerol O-acyltransferase 1)

Gene set: MG(0:0/18:0/0:0)
Link: http://www.hmdb.ca/metabolites/HMDB11535
